# desmosome (GO:0030057)

Organism: Homo sapiens
Source: miEAA, GO Annotations indirect mature

microRNAs (248):
hsa-let-7a-3p, hsa-let-7a-5p, hsa-let-7b-3p, hsa-let-7b-5p, hsa-let-7d-5p, hsa-let-7e-5p, hsa-let-7f-1-3p, hsa-let-7f-2-3p, hsa-miR-1-3p, hsa-miR-101-3p, hsa-miR-1185-1-3p, hsa-miR-1185-2-3p, hsa-miR-1199-5p, hsa-miR-1206, hsa-miR-1207-5p, hsa-miR-122-5p, hsa-miR-1225-3p, hsa-miR-122b-3p, hsa-miR-1233-3p, hsa-miR-124-3p, hsa-miR-1244, hsa-miR-1247-3p, hsa-miR-125a-3p, hsa-miR-125a-5p, hsa-miR-126-5p,
hsa-miR-1271-3p, hsa-miR-1272, hsa-miR-128-3p, hsa-miR-129-5p, hsa-miR-1298-5p, hsa-miR-1301-3p, hsa-miR-1304-3p, hsa-miR-1305, hsa-miR-1307-3p, hsa-miR-138-5p, hsa-miR-145-5p, hsa-miR-148b-3p, hsa-miR-153-5p, hsa-miR-155-5p, hsa-miR-15a-5p, hsa-miR-15b-5p, hsa-miR-16-5p, hsa-miR-17-3p, hsa-miR-181a-5p, hsa-miR-181b-5p, hsa-miR-181c-5p, hsa-miR-181d-5p, hsa-miR-182-5p, hsa-miR-183-5p, hsa-miR-185-5p,
hsa-miR-186-5p, hsa-miR-18a-5p, hsa-miR-1909-3p, hsa-miR-190a-5p, hsa-miR-190b-5p, hsa-miR-192-5p, hsa-miR-194-5p, hsa-miR-195-3p, hsa-miR-195-5p, hsa-miR-199a-5p, hsa-miR-19a-3p, hsa-miR-19a-5p, hsa-miR-19b-1-5p, hsa-miR-19b-2-5p, hsa-miR-19b-3p, hsa-miR-204-5p, hsa-miR-208a-5p, hsa-miR-208b-5p, hsa-miR-21-3p, hsa-miR-21-5p, hsa-miR-210-3p, hsa-miR-215-3p, hsa-miR-215-5p, hsa-miR-216a-3p, hsa-miR-216b-3p,
hsa-miR-218-5p, hsa-miR-221-5p, hsa-miR-222-3p, hsa-miR-2276-3p, hsa-miR-24-3p, hsa-miR-25-3p, hsa-miR-26b-5p, hsa-miR-27b-3p, hsa-miR-27b-5p, hsa-miR-296-5p, hsa-miR-29a-3p, hsa-miR-29b-3p, hsa-miR-29c-3p, hsa-miR-300, hsa-miR-3064-5p, hsa-miR-30a-5p, hsa-miR-30b-5p, hsa-miR-30c-5p, hsa-miR-30d-5p, hsa-miR-30e-5p, hsa-miR-3125, hsa-miR-3126-5p, hsa-miR-3173-3p, hsa-miR-3189-3p, hsa-miR-32-5p,
hsa-miR-324-5p, hsa-miR-331-3p, hsa-miR-335-5p, hsa-miR-338-3p, hsa-miR-33a-5p, hsa-miR-340-3p, hsa-miR-342-3p, hsa-miR-34a-5p, hsa-miR-3611, hsa-miR-3613-3p, hsa-miR-3674, hsa-miR-3681-3p, hsa-miR-371a-5p, hsa-miR-371b-5p, hsa-miR-372-5p, hsa-miR-373-5p, hsa-miR-377-3p, hsa-miR-381-3p, hsa-miR-3916, hsa-miR-3921, hsa-miR-3939, hsa-miR-3973, hsa-miR-411-5p, hsa-miR-412-3p, hsa-miR-4262,
hsa-miR-4264, hsa-miR-4278, hsa-miR-4284, hsa-miR-4303, hsa-miR-4306, hsa-miR-4310, hsa-miR-4312, hsa-miR-4328, hsa-miR-4428, hsa-miR-4468, hsa-miR-4476, hsa-miR-4490, hsa-miR-449a, hsa-miR-4501, hsa-miR-4510, hsa-miR-4511, hsa-miR-4525, hsa-miR-4533, hsa-miR-4638-5p, hsa-miR-4641, hsa-miR-4643, hsa-miR-4650-5p, hsa-miR-4653-5p, hsa-miR-4666a-3p, hsa-miR-4668-5p,
hsa-miR-4670-3p, hsa-miR-4687-3p, hsa-miR-4690-5p, hsa-miR-4712-3p, hsa-miR-4716-3p, hsa-miR-4726-3p, hsa-miR-4749-3p, hsa-miR-4763-3p, hsa-miR-4789-5p, hsa-miR-4793-5p, hsa-miR-4794, hsa-miR-4797-3p, hsa-miR-483-3p, hsa-miR-484, hsa-miR-494-3p, hsa-miR-495-3p, hsa-miR-5010-5p, hsa-miR-506-3p, hsa-miR-5089-5p, hsa-miR-510-3p, hsa-miR-5187-5p, hsa-miR-520d-5p, hsa-miR-520g-3p, hsa-miR-520h, hsa-miR-524-5p,
hsa-miR-544a, hsa-miR-548c-3p, hsa-miR-548g-3p, hsa-miR-550a-3-5p, hsa-miR-550a-5p, hsa-miR-550b-2-5p, hsa-miR-556-3p, hsa-miR-5589-3p, hsa-miR-5688, hsa-miR-5700, hsa-miR-582-3p, hsa-miR-582-5p, hsa-miR-583, hsa-miR-587, hsa-miR-593-5p, hsa-miR-598-3p, hsa-miR-603, hsa-miR-605-3p, hsa-miR-6127, hsa-miR-6129, hsa-miR-6130, hsa-miR-6133, hsa-miR-615-3p, hsa-miR-616-5p, hsa-miR-635,
hsa-miR-6504-3p, hsa-miR-6504-5p, hsa-miR-664a-5p, hsa-miR-6722-3p, hsa-miR-6724-5p, hsa-miR-6732-5p, hsa-miR-6736-3p, hsa-miR-6741-3p, hsa-miR-6750-5p, hsa-miR-6751-3p, hsa-miR-6760-3p, hsa-miR-6771-3p, hsa-miR-6773-5p, hsa-miR-6774-5p, hsa-miR-6780a-3p, hsa-miR-6788-3p, hsa-miR-6794-5p, hsa-miR-6805-5p, hsa-miR-6808-5p, hsa-miR-6822-5p, hsa-miR-6827-3p, hsa-miR-6834-5p, hsa-miR-6859-5p, hsa-miR-6875-5p, hsa-miR-6876-5p,
hsa-miR-6888-5p, hsa-miR-6889-3p, hsa-miR-6890-3p, hsa-miR-6891-5p, hsa-miR-6892-3p, hsa-miR-6893-5p, hsa-miR-7-1-3p, hsa-miR-7-2-3p, hsa-miR-7-5p, hsa-miR-7157-5p, hsa-miR-744-5p, hsa-miR-766-5p, hsa-miR-767-5p, hsa-miR-7974, hsa-miR-8055, hsa-miR-8064, hsa-miR-8070, hsa-miR-8073, hsa-miR-8485, hsa-miR-9-5p, hsa-miR-940, hsa-miR-944, hsa-miR-98-3p
